Organism: Homo sapiens
Source: ChEA3 tissue library, lung
Content: genes co-expressed with the factor in samples of this tissue

Co-expressed genes (300):
YPEL4, H1-9P, HOXB4, RP11-302F12.4, RP11-192C21.3, UBE2CP4, PRPS1L1, NIP7P2, RPL23AP20, MARCKS, LPAR4, RPS3AP32, RP11-505K9.3, ADCY9, CTC-507E12.1, KRT18P64, RPL5P28, GPX8, RP11-480G7.2, RP11-280O24.3, TTC23, RP11-256G5.1, RXFP4, ZSCAN23, SLC25A14P1,
BLZF2P, OGFOD1P1, CRYBA1, ST13P11, SNRPGP15, GPR161, MAGED4, ARNT2, AK6P1, RP11-803A13.1, SS18L2P1, RPL5P18, RP11-702C7.2, MTCO1P54, VSTM5, RP11-416N13.1, FAM171A1, ZFTA, PCDHGA3, MTCYBP13, CTRB1, OGN, TEX44, H3C6, NKAPD1,
RP11-115L11.1, SNX32, HGF, TCF12, RP11-341G5.2, SRRM1P2, SNAI2, CTB-47B8.5, PDZRN3, TCAF1, RP11-813P10.2, HOXB3, AC093716.1, MCCD1, RBFOX2, SLC68A2P, CTTNBP2, TMEM200C, PCDH18, FAM106DP, COL6A3, AC092610.12, EXTL2, CNP, RP11-864I4.1,
TBCAP1, IRS1, DDR2, AC006077.4, RP11-411G2.1, OR1K1, AADAT, GPR151, SOCS5P5, FAP, TMEM240, CTD-2319I12.3, MMP27, ADH5, GOPC, PDGFRA, KIRREL1, ZNF618, ARHGEF40, OR52E2, RP11-174O3.3, SPINDOC, CH507-210P18.3, RP11-488L18.3, RP11-506H20.2,
ADGRB2, AC090958.1, ITGB1BP2, ATP6V0CP3, CASTOR2, DIO3, ADGRA2, HMX2, FREY1, RP4-597J3.1, B4GALNT4, DSEL, PRSS35, ZNF324B, CTRB2, CCT6P4, MAGED4B, DNAJB5, SGIP1, GPR62, C16orf90, UBE2L5, S1PR3, UBFD1, FOXL1,
OLFML3, GLI2, LZTS1, ZKSCAN2, PCDHGA7, TBX5, LNP1, RPL6P30, RP11-40B20.1, GDF11, ANGPT1, TBX3, MEX3B, SSR4P1, MIX23P1, PIP4K2B, PCMTD1P2, NT5DC2, RBM15B, GTF2E1, TLN2, IDI2, DIRC1, DUSP29, TRO,
ATP6V1G2, RTL6, UST, RPS21P8, SACS, BDKRB1, RP11-760D2.7, FAM166AP3, CHCHD3P2, SNRPGP5, CHRM2, SEMA6C, NREP, OGDHL, BTN2A3P, PLPPR4, SOBP, ANO7, LLGL1, CLMP, NTN3, LTBP1, QRFP, MACROH2A2, GPRASP2,
MEX3A, MAPK8IP1, TCF21, GEMIN8P4, ALPK2, PCDHGC5, PIMREG, GPC6, SETSIP, TEAD1, PSD2, ALG1L5P, NID2, SOX9, HOXA3, SCN9A, OR52I1, RP11-459A10.1, RCOR2, AC009014.3, CHST14, ZNF491, CAND2, CRMP1, SOX11,
MLLT11, ZNF75A, HMX3, EFCAB9, HBZ, RP11-832N8.1, NR2F2, AP3S2, RP1-302G2.5, GNB3, MYADML2, HDAC2, LRRC17, IPO5, MTA2, PCOLCE, BMP4, FAM168A, GNG13, FOXF2, BNC2, GPSM1, TUBB, MAPK7, PDE5A,
YIPF5, CPLX3, CHAMP1, CSDC2, HS6ST1, RPL4, ZBTB12, MARCKSL1, TCEAL7, CUL4B, MPP2, FKBP9, DPYSL5, RP1-261G23.4, NYAP1, MAP3K12, PCDHGA11, CDK15, TSLP, LPAR1, KCTD3, H2BP2, KAT14, NIP7P1, CORO2B,
ZFRP1, PCDHGA12, RP11-455B2.9, ROM1, TMEM35A, FBN1, FAM204BP, AP3M1, TMEM237, SEC63P1, BDKRB2, DDB1, COL11A2, TUB, RPSA, MSX2, RP11-730G20.2, LAMB1, SMIM13, VASH2, MEX3C, HTR3E, RAB23, SH2D6, MAP4K4,
PEBP1P2, DBN1, POLHP1, BEST1, HOXA1, C10orf62, SMARCD1, RP11-309L24.4, MARVELD1, FAM171A2, SLC25A3, ROBO1, CHRNB2, PSMC1P8, PRSS12, WNT5A, NID1, TWSG1, ANGPTL2, CTD-2554C21.1, BAG2, H2BC6, OPN1SW, FAT1, FSBP

Transcription factor: HOXA2 (homeobox A2)
